Organism: Homo sapiens
Source: miEAA, miRPathDB GO Biological process mature

microRNAs (1):
- hsa-miR-130a-3p

microRNA set: vacuolar acidification
